Organism: Xenopus tropicalis
Source: Gene Ontology annotations
Aspect: biological process
Evidence codes: IBA biological aspect of ancestor

Genes annotated directly (1):
- slc35a1 (solute carrier family 35 (CMP-sialic acid transporter), member A1): involved in, IBA

GO term: CMP-N-acetylneuraminate transmembrane transport
The directed movement of CMP-N-acetylneuraminate into, out of or within a cell, or between cells, by means of some agent such as a transporter or pore.
Identifier: GO:0015782
Parent terms: is a pyrimidine nucleotide-sugar transmembrane transport
